membrane raft assembly
Candida tropicalis MYA-3404, Gene Ontology annotations

The aggregation, arrangement and bonding together of a set of components to form a membrane raft, a small (10-200 nm), heterogeneous, highly dynamic, sterol- and sphingolipid-enriched membrane domains that compartmentalizes cellular processes.

Identifier: GO:0001765
Synonyms: lipid raft assembly
Parent terms: is a membrane raft organization; is a membrane assembly
Aspect: biological process
Evidence codes: IEA electronic annotation

Genes annotated directly (3):
- QDR1 (multidrug transporter): acts upstream of or within, IEA
- QDR2 (Qdr2p): acts upstream of or within, IEA
- QDR3 (Qdr3p): acts upstream of or within, IEA
